# B cell activation involved in immune response (GO:0002312)

Organism: Mus musculus
Source: miEAA, GO Annotations indirect mature

microRNAs (2):
- mmu-miR-1192
- mmu-miR-495-3p
